# atrophy/degeneration affecting the cerebrum

Organism: Homo sapiens
Source: Harmonizome dataset HPO Gene-Disease Associations
Set type: phenotype
Association: gene-phenotype associations by mapping disease genes to disease phenotypes
Measurement: association by data aggregation

The presence of atrophy (wasting) of the cerebrum, also known as the telencephalon, the largest and most highly developed part of the human brain. (Human Phenotype Ontology, HP_0007369)

Genes (269):
ABCD4, ACO2, ACTB, ACTG1, ACY1, ADGRV1, ADK, ADSL, AGA, AIMP1, ALDH7A1, ALG1, ALG3, ALS2, AMPD2, AP1S2, AP4E1, ARX, ASXL1, ATP10A, ATP8A2, ATRX, AUH, B3GLCT, B4GALNT1,
BAZ1B, BCAP31, BCS1L, BMP4, BRAF, BSCL2, BTD, C9orf72, CASK, CDH23, CDKL5, CHCHD10, CHMP2B, CIB2, CISD2, CLIP2, CLN3, CLN6, CLN8, CLP1, CLPP, COG4, COL18A1, COQ9, CTDP1,
CTNS, CTSD, CTSF, CYFIP1, CYP27A1, DGUOK, DHFR, DKC1, DMPK, DNMT1, DOCK6, DOLK, DPYD, DYRK1A, EHMT1, ELN, EPG5, ERCC1, ERCC2, ERCC5, ERCC6, ERCC8, EXOSC3, FADD, FARS2,
FBXL4, FH, FIG4, FMR1, FUCA1, GABRD, GALC, GBA1, GBA2, GJC2, GLB1, GLYCTK, GNAO1, GNAQ, GRN, GTF2I, GTF2IRD1, HARS2, HDAC8, HEPACAM, HIC1, HNF1B, HRAS, HSD17B4, HTT,
IBA57, IFIH1, IKBKG, KANK1, KCNAB2, KCNT1, KCTD7, KDM6A, KIF7, KIFBP, KMT2D, KRAS, L2HGDH, LARS2, LHX1, LIMK1, LMNB1, LYRM7, MAP2K1, MAP2K2, MARS2, MBTPS2, MECP2, MED17, MEF2C,
MFSD8, MMACHC, MMADHC, MOCS1, MOCS2, MOGS, MPLKIP, MT-CO1, MT-CO2, MT-CO3, MT-ND1, MT-ND4, MT-ND5, MT-ND6, MT-TF, MT-TH, MT-TL1, MT-TQ, MT-TS1, MT-TS2, MT-TW, MTR, MTRR, MUC1, MVK,
MYO5A, MYO7A, NAA10, NAGA, NDE1, NDP, NEXMIF, NFIX, NIPBL, NOTCH3, NSDHL, OCA2, OCLN, OPHN1, PAFAH1B1, PANK2, PCCA, PCCB, PCDH15, PCK1, PDHA1, PDZD7, PEX19, PEX7, PGAP1,
PGAP2, PIGA, PIGL, PIGT, PLA2G6, POLG, POLR3A, POMT2, PPP2R2B, PPT1, PQBP1, PRDM16, PSEN1, PUF60, QARS, RAB18, RAB23, RAB3GAP1, RAB3GAP2, RAD21, RARS2, RFC2, RMND1, RNASEH2A, RNASEH2B,
RNF216, ROGDI, RPS6KA3, RTEL1, RUNX2, SC5D, SCN1A, SEPSECS, SERPINI1, SETBP1, SHANK3, SKI, SLC17A5, SLC25A15, SLC25A22, SLC2A1, SLC2A3, SLC33A1, SLC35A2, SLC35C1, SLC39A4, SLC52A2, SLC52A3, SLC9A6, SMC1A,
SMC3, SNRPN, SPG11, SPG7, STAMBP, STXBP1, SUCLA2, SUCLG1, SUMF1, TBC1D20, TBC1D24, TBL2, TBP, TCTN3, TECPR2, TERT, TINF2, TK2, TMCO1, TMEM70, TPP1, TREM2, TREX1, TSEN54, TTC19,
TUBGCP6, TWNK, TYROBP, UBE3A, UCHL1, USH1C, USH1G, USH2A, VCP, VPS13A, VPS53, VRK1, VTI1A, WDR45, WFS1, WHRN, YWHAE, ZC4H2, ZNF335

Link: http://compbio.charite.de/hpoweb/showterm?id=HP:0007369
